KAT2B (lysine acetyltransferase 2B) (part 1 of 2)
Homo sapiens, GTRD 20.06

Method: at least one ChIP-seq meta-cluster of the factor in the promoter, -1000 to +100 bp from the transcription start site

Bound genes (3460):
AAAS, AAMP, AARS2, AASS, ABCA11P, ABCA17P, ABCA3, ABCA7, ABCB10, ABCB8, ABCB9, ABCC10, ABCE1, ABCF1, ABCF2, ABCF3, ABCG8, ABHD10, ABHD12, ABHD16A, ABHD5, ABI1, ABITRAM, AC002310.4, AC004233.1,
AC004233.2, AC004233.3, AC004771.3, AC004895.1, AC005096.1, AC005523.1, AC005785.1, AC005789.1, AC007375.3, AC007663.3, AC007950.2, AC008443.4, AC008572.1, AC008641.1, AC008738.1, AC009119.2, AC009133.2, AC009133.4, AC010336.1, AC010504.1, AC010761.6, AC010907.2, AC011445.2, AC011468.5, AC011491.3,
AC011498.1, AC011773.2, AC011815.1, AC012313.9, AC012358.3, AC012409.1, AC012506.2, AC013403.2, AC015726.1, AC016773.1, AC020663.3, AC020765.2, AC020900.1, AC021422.1, AC022201.2, AC022364.1, AC022960.2, AC024651.2, AC025287.3, AC026191.1, AC026780.1, AC027031.2, AC051619.6, AC073314.1, AC073842.1,
AC073957.1, AC079305.1, AC079313.2, AC079328.2, AC084398.2, AC084871.1, AC087430.1, AC087521.1, AC090505.2, AC091045.1, AC091167.5, AC091212.1, AC092944.1, AC093249.2, AC098649.1, AC099518.6, AC100778.3, AC100793.2, AC100830.2, AC104389.2, AC106028.2, AC107029.2, AC108463.3, AC110769.2, AC116913.1,
AC127002.2, AC127024.2, AC127496.5, AC127522.1, AC129915.3, AC130710.1, AC131212.1, AC132807.1, AC133550.3, ACAA1, ACAD9, ACBD4, ACBD5, ACCS, ACOX3, ACP1, ACSS3, ACTL6A, ACTN1, ACTN1-DT, ACTR10, ACTR3, ACVR1, AD000671.3, ADAM10,
ADAM15, ADAM17, ADAM9, ADAMTS10, ADAMTS3, ADAT2, ADCK2, ADGRB2, ADGRD1, ADGRL4, ADH1A, ADNP, ADPRS, ADRA1D, ADRM1, ADTRP, AFF1, AFF4, AFF4-DT, AFG1L, AFMID, AFTPH, AGBL4, AGO1, AGO3,
AGT, AHCYL2, AHSA1, AHSA2P, AIMP2, AIP, AIRIM, AK2, AK4, AKAP8L, AKR1A1, AKR1C3, AKR1D1, AKT2, AL023693.1, AL031123.2, AL031432.3, AL033528.2, AL034548.1, AL049612.1, AL109741.3, AL109945.1, AL121906.1, AL121917.2, AL133243.3,
AL135910.1, AL137856.1, AL138831.2, AL139035.1, AL139286.2, AL139412.1, AL157392.3, AL158835.2, AL160291.1, AL161937.1, AL162258.2, AL162430.2, AL353622.2, AL353708.3, AL356488.2, AL358790.1, AL359091.5, AL359878.1, AL365436.2, AL392046.1, AL451085.1, AL592071.1, AL592166.1, AL627171.1, AL645939.4,
AL683813.1, ALAD, ALDH1A2, ALDH4A1, ALDOA, ALG11, ALG2, ALG5, ALKBH4, ALKBH7, ALYREF, AMACR, AMBP, AMN1, AMPD2, ANAPC1, ANAPC10, ANAPC11, ANAPC2, ANGEL2, ANGPTL6, ANK3, ANKHD1, ANKHD1-DT, ANKHD1-EIF4EBP3,
ANKRD13C, ANKRD13C-DT, ANKRD17, ANKRD17-DT, ANKRD23, ANKRD24, ANKRD34A, ANKRD39, ANKRD50, ANKRD63, ANKS6, ANO10, ANTKMT, ANXA11, ANXA6, AP000347.2, AP000553.2, AP000640.1, AP000781.1, AP001021.3, AP001046.1, AP001062.2, AP001107.3, AP001107.5, AP001160.2,
AP001160.3, AP001412.1, AP003306.1, AP004609.3, AP1M1, AP2M1, AP3D1, AP5S1, AP5Z1, APBA1, APC, APC2, APEX1, API5, APOL4, APOO, APPL1, AQR, ARAP1, ARAP3, ARF1, ARFIP1, ARHGAP1, ARHGAP15, ARHGAP18,
ARHGAP22, ARHGEF1, ARHGEF2, ARHGEF6, ARID4A, ARL14EPL, ARL2BP, ARL4A, ARL5B, ARL6IP1, ARL6IP6, ARL8A, ARMC1, ARNT2-DT, ARPC3, ARPC4, ARPC4-TTLL3, ARPC5, ARPC5L, ARRDC1-AS1, ARRDC3, ARRDC3-AS1, ASAP2, ASB6, ASCC3,
ASF1A, ASH1L, ASIC4, ASNSD1, ASXL2, ATAD2, ATAD2B, ATAD3A, ATAD3B, ATG4B, ATG5, ATG7, ATL2, ATM, ATMIN, ATN1, ATOSB, ATP10D, ATP13A4, ATP1B1, ATP5F1B, ATP5F1D, ATP5MC2, ATP5MC3, ATP5ME,
ATP5MJ, ATP5PF, ATP5PO, ATP6V0D1, ATP6V0D1-DT, ATP6V1G2, ATP6V1G2-DDX39B, ATP6V1H, ATP7B, ATPAF1, ATRAID, AUH, AUNIP, AURKA, AVIL, AVPI1, AXDND1, B3GALNT2, B4GALT3, B4GAT1, B4GAT1-DT, B9D1, BABAM2, BACC1, BACE1,
BAG1, BAG6, BAIAP2, BAK1, BANP, BASP1, BAX, BAZ1B, BBS9, BCAT1, BCKDHA, BCL2L1, BCL2L11, BCL2L12, BCLAF1, BCOR, BCR, BCRP2, BCRP4, BDP1, BEND3, BEX4, BGLT3, BICD2, BIRC6,
BLOC1S3, BLOC1S5, BLOC1S5-TXNDC5, BMP8B, BMS1, BNIP3L, BOD1, BORCS7, BPGM, BRCA1, BRD2, BRI3BP, BRK1, BRMS1, BRPF1, BRWD1, BSDC1, BSG, BTF3L4, BTG3-AS1, BTN2A2, BTN2A3P, BUD31, BX323046.1, C11orf58,
C11orf91, C11orf98, C12orf76, C16orf95-DT, C18orf32, C18orf54, C19orf12, C19orf47, C19orf48P, C19orf84, C1orf159, C1orf167, C1orf220, C1orf35, C1orf50, C1orf74, C1QBP, C1QTNF7, C20orf141, C20orf96, C2CD3, C2CD4B, C2orf68, C3, C3orf80,
C4BPA, C4orf36, C4orf46, C5orf22, C5orf47, C6orf62, C6orf89, C7orf25, C8A, C8G, C8orf44, C9, CA12, CA13, CAB39, CAB39L, CACFD1, CACNA1A, CACNB3, CACUL1, CAD, CALM2, CAMTA2, CANX, CAP1,
CAPN2, CAPNS1, CAPS2, CAPZB, CARD9, CARF, CARNMT1, CASKIN2, CASP2, CASP7, CASP8AP2, CASP9, CAST, CASZ1, CATSPERD, CBL, CBLL1, CBR4, CBX8, CCAR1, CCAR2, CCDC117, CCDC12, CCDC138, CCDC162P,
CCDC174, CCDC18, CCDC59, CCDC77, CCDC88A, CCDC88B, CCDC90B, CCDC91, CCHCR1, CCNB1IP1, CCNG2, CCNI, CCNL2, CCNT1, CCNT2, CCPG1, CCR4, CCS, CCSER2, CCT4, CCT6A, CCT6B, CCT7, CCZ1P1, CD101-AS1,
CD53, CDC123, CDC14A, CDC23, CDC27, CDC37, CDC50A, CDC6, CDCA4P3, CDCA5, CDCA8, CDH24, CDIPT, CDIPTOSP, CDK11A, CDK11B, CDK3, CDK4, CDK5RAP1, CDK5RAP3, CDK7, CDKL3, CDKN1A, CDS2, CDT1,
CEACAM7, CEACAM8, CELF1, CELSR2, CELSR3, CENPF, CENPH, CENPK, CENPL, CENPT, CEP135, CEP57, CEP97, CERCAM, CERS5, CES3, CETN1, CETN2, CFAP119, CFAP20, CFAP210, CFAP276, CFAP299, CFAP410, CFAP57,
CFAP58, CFAP58-DT, CFAP68, CFAP69, CFAP74, CFB, CFL1, CFLAR, CHCHD2P1, CHCHD5, CHCT1, CHD2, CHD8, CHD9NB, CHEK2, CHGB, CHI3L1, CHIT1, CHLSN, CHMP4C, CHMP5, CHMP7, CHORDC1, CHPF2, CHTOP,
CIAO3, CIDECP1, CILP, CIRBP, CISTR, CITED4, CIZ1, CKMT2-AS1, CLASP1, CLDN14, CLDN14-AS1, CLEC16A, CLEC4OP, CLIC4, CLIP4, CLK3, CLN3, CLN8, CLPB, CLTCL1, CLU, CMC1, CMIP, CMTM3, CMTM8,
CMTR1, CNBD2, CNGA1, CNIH1, CNNM3, CNOT12, CNOT7, CNOT9, CNST, CNTNAP2, COA4, COA5, COG4, COG8, COIL, COMMD1, COMMD4, COMMD9, COP1, COPA, COPB2, COPS4, COPS7A, COQ4, COQ6,
CORO1C, CORO6, COTL1, COX16, COX6B1, CP, CPEB4, CPED1, CPNE1, CPNE7, CPPED1, CPQ, CPSF4, CRACR2A, CRADD, CRB1, CRBN, CREB3, CREB3L4, CREBL2, CREG1, CRELD1, CREM, CRK, CRKL,
CRLF3, CROCCP2, CROCCP3, CRTC1, CSAG1, CSAG4, CSE1L-DT, CSF1R, CSKMT, CSNK1D, CSNK1G1, CSNK2B, CSRNP1, CSTF1, CSTF2T, CSTF3, CSTF3-DT, CSTPP1, CTCFL, CTDSP1, CTNNB1, CTNNBIP1, CTNNBL1, CTR9, CTSA,
CTTN, CTU2, CUEDC1, CUL2, CWC22, CWC25, CWC27, CXXC1, CYB561D1, CYB5B, CYB5D2, CYC1, CYCS, CYGB, CYP20A1, CYP2R1, CYP4V2, CYP4X1, CYREN, CYRIB, CYTH1, DAB2, DAD1, DAPK3, DAPP1,
DBF4, DBF4B, DBNL, DBP, DCAF13, DCAF4, DCAF8, DCAKD, DCBLD2, DCP1A, DCPH1, DCTN4, DCTPP1, DCUN1D4, DDA1, DDI2, DDR1, DDRGK1, DDX10, DDX11, DDX11-AS1, DDX18, DDX23, DDX39A, DDX39B,
DDX39B-AS1, DDX41, DDX46, DDX50, DDX51, DDX59, DDX6, DECR1, DEDD2, DEF6, DEFB132, DEK, DELE1, DENND1A, DENND5B, DENR, DET1, DGCR6L, DGCR8, DGKA, DGKZ, DHDDS, DHH-AS1, DHODH, DHRS13,
DHRS4-AS1, DHTKD1, DHX16, DHX30, DHX34, DHX8, DIAPH1, DIDO1, DIP2A, DIRAS1, DIS3, DIXDC1, DLC1, DLD, DLEC1, DLGAP1-AS6, DLGAP4, DLGAP4-AS1, DLL3, DLL4, DMAC2L, DNAAF3, DNAH7, DNAH8, DNAJA2,
DNAJA2-DT, DNAJB1, DNAJB12, DNAJB2, DNAJC11, DNAJC16, DNAJC19, DNAJC21, DNAL1, DNLZ, DNM1, DNM3, DNM3-IT1, DNMT1, DNPH1, DOC2A, DOCK6, DOCK7, DOCK8, DOK3, DOP1A, DPAGT1, DPF3, DPH1, DPH7,
DPY19L4, DPYSL2, DRC3, DRC4, DRC9, DROSHA, DSE, DSN1, DTL, DTWD2, DTX4, DUS1L, DUSP12, DUSP22, DUX4L17, DUX4L18, DYNC1I2, DYNC1LI2, DYNC2H1, DYNC2I1, DYNC2I2, DYNC2LI1, DYNLL1, DYNLT2, DYRK4,
E2F1, EAF2, EARS2, EBNA1BP2, ECE2, ECH1, ECHDC2, ECI1, ECM1, ECT2, EDEM1, EDRF1, EDRF1-DT, EEF1A1P23, EEF1AKMT3, EEF1D, EEF2K, EFCAB14-AS1, EGLN1, EGLN2, EGR2, EHD1, EHMT1, EID1, EID2B,
EIF1B, EIF2B3, EIF2B5, EIF2D, EIF2S3, EIF3A, EIF3D, EIF3E, EIF3F, EIF3G, EIF3H, EIF3I, EIF3J, EIF3K, EIF3M, EIF4A2, EIF4A3, EIF4B, EIF4E, EIF4EBP3, EIF4ENIF1, EIF4G3, EIF5A, EIF5B, EIPR1,
ELAPOR1, ELF2, ELL, ELMOD3, ELOC, ELOF1, ELP1, ELP3, EMC4, EMD, EMG1, EML1, EML2, EML6, ENC1, ENDOG, ENDOV, ENOSF1, ENPP3, ENSG00000111850, ENSG00000119812, ENSG00000124593, ENSG00000141858, ENSG00000154874, ENSG00000159216,
ENSG00000170919, ENSG00000177337, ENSG00000180385, ENSG00000181135, ENSG00000182621, ENSG00000185168, ENSG00000186301, ENSG00000186448, ENSG00000196605, ENSG00000196826, ENSG00000197943, ENSG00000198106, ENSG00000200084, ENSG00000203441, ENSG00000203761, ENSG00000204528, ENSG00000206549, ENSG00000211643, ENSG00000211678, ENSG00000213061, ENSG00000213160, ENSG00000213440, ENSG00000214581, ENSG00000215154, ENSG00000215177,
ENSG00000218596, ENSG00000223473, ENSG00000223635, ENSG00000223734, ENSG00000223768, ENSG00000223946, ENSG00000224086, ENSG00000224157, ENSG00000224311, ENSG00000224505, ENSG00000224727, ENSG00000224897, ENSG00000225173, ENSG00000225741, ENSG00000225928, ENSG00000226212, ENSG00000226239, ENSG00000226435, ENSG00000226819, ENSG00000226938, ENSG00000227482, ENSG00000227706, ENSG00000227775, ENSG00000228015, ENSG00000228144,
ENSG00000228327, ENSG00000228393, ENSG00000228624, ENSG00000228695, ENSG00000228782, ENSG00000228918, ENSG00000229407, ENSG00000229642, ENSG00000230021, ENSG00000230101, ENSG00000230104, ENSG00000230124, ENSG00000230182, ENSG00000230310, ENSG00000230385, ENSG00000230459, ENSG00000231304, ENSG00000231770, ENSG00000232022, ENSG00000232065, ENSG00000232406, ENSG00000232482, ENSG00000232504, ENSG00000233037, ENSG00000233492,
ENSG00000233509, ENSG00000233677, ENSG00000233766, ENSG00000233825, ENSG00000234274, ENSG00000235020, ENSG00000235282, ENSG00000235944, ENSG00000236021, ENSG00000236274, ENSG00000236540, ENSG00000236677, ENSG00000237021, ENSG00000237655, ENSG00000237831, ENSG00000237938, ENSG00000237945, ENSG00000238013, ENSG00000238249, ENSG00000238279, ENSG00000239969, ENSG00000240050, ENSG00000241690, ENSG00000244879, ENSG00000245552,
ENSG00000245694, ENSG00000245750, ENSG00000245958, ENSG00000247199, ENSG00000248113, ENSG00000248613, ENSG00000248668, ENSG00000248884, ENSG00000249069, ENSG00000249673, ENSG00000250159, ENSG00000250244, ENSG00000250264, ENSG00000250677, ENSG00000251438, ENSG00000251445, ENSG00000251685, ENSG00000252211, ENSG00000253227, ENSG00000253603, ENSG00000253633, ENSG00000253720, ENSG00000253823, ENSG00000253874, ENSG00000254140,
ENSG00000254275, ENSG00000254483, ENSG00000254635, ENSG00000254732, ENSG00000254854, ENSG00000255093, ENSG00000255104, ENSG00000255136, ENSG00000255234, ENSG00000255292, ENSG00000255432, ENSG00000255439, ENSG00000255568, ENSG00000255835, ENSG00000255921, ENSG00000256843, ENSG00000257135, ENSG00000257155, ENSG00000257808, ENSG00000258017, ENSG00000258086, ENSG00000258125, ENSG00000258539, ENSG00000258677, ENSG00000258881,
ENSG00000259215, ENSG00000259251, ENSG00000259354, ENSG00000259564, ENSG00000259755, ENSG00000259943, ENSG00000260000, ENSG00000260101, ENSG00000260213, ENSG00000260274, ENSG00000260338, ENSG00000260342, ENSG00000260352, ENSG00000260488, ENSG00000260678, ENSG00000260729, ENSG00000260778, ENSG00000260927, ENSG00000261067, ENSG00000261071, ENSG00000261227, ENSG00000261242, ENSG00000261281, ENSG00000261471, ENSG00000261514,
ENSG00000261717, ENSG00000261832, ENSG00000262879, ENSG00000263020, ENSG00000263884, ENSG00000263917, ENSG00000263963, ENSG00000266904, ENSG00000267001, ENSG00000267002, ENSG00000267110, ENSG00000267179, ENSG00000267314, ENSG00000267360, ENSG00000267552, ENSG00000267740, ENSG00000267905, ENSG00000268061, ENSG00000268564, ENSG00000268750, ENSG00000268790, ENSG00000268889, ENSG00000269038, ENSG00000269054, ENSG00000269139,
ENSG00000269388, ENSG00000269476, ENSG00000269755, ENSG00000270024, ENSG00000271040, ENSG00000271099, ENSG00000271380, ENSG00000271611, ENSG00000271784, ENSG00000271853, ENSG00000271855, ENSG00000272172, ENSG00000272205, ENSG00000272273, ENSG00000272277, ENSG00000272459, ENSG00000272556, ENSG00000272617, ENSG00000272645, ENSG00000272647, ENSG00000272692, ENSG00000272721, ENSG00000273171, ENSG00000273189, ENSG00000273269,
ENSG00000273297, ENSG00000273345, ENSG00000273432, ENSG00000273712, ENSG00000274396, ENSG00000274864, ENSG00000275784, ENSG00000275948, ENSG00000276302, ENSG00000277694, ENSG00000277764, ENSG00000277971, ENSG00000278879, ENSG00000278952, ENSG00000279021, ENSG00000279180, ENSG00000279222, ENSG00000279259, ENSG00000279362, ENSG00000279368, ENSG00000279616, ENSG00000279691, ENSG00000279744, ENSG00000279840, ENSG00000279886,
ENSG00000280187, ENSG00000280277, ENSG00000280331, ENSG00000280367, ENSG00000280607, ENSG00000280734, ENSG00000280778, ENSG00000280987, ENSG00000281311, ENSG00000282993, ENSG00000283142, ENSG00000283366, ENSG00000283580, ENTPD3-AS1, ENTPD5, EOLA2, EOLA2-DT, EPCIP-AS1, EPHB4, EPM2AIP1, EPOR, EPS8L1, ERAP2, ERCC1, ERCC4,
ERH, ERI2, ERI3, ERLIN1, ERLIN2, ERMAP, ERMARD, ERN2, ERVK3-1, ESS2, ESYT1, ETFA, ETFBKMT, ETFDH, EXOSC5, EXOSC8, EYA3, EZH2, F11, F12, FAABTP, FAAP20, FABP5, FADS1, FAF2,
FAM135A, FAM149B1, FAM156A, FAM162A, FAM168A, FAM185A, FAM193B, FAM199X, FAM20C, FAM217B, FAM227A, FAM3C, FAM50B, FAM76A, FAM76B, FAM86FP, FANCD2, FASTKD4, FAUP4, FBF1, FBLIM1, FBLN2, FBRS, FBXL17, FBXO11,
FBXO21, FBXO24, FBXO28, FBXO31, FBXO34, FBXO34-AS1, FBXO38, FBXO4, FBXW5, FBXW8, FCHSD2, FCMR, FCRLB, FEM1A, FERMT3, FGD4, FH, FHIP2B, FHL3, FIBP, FITM2, FLJ38576, FLOT1, FLT3LG, FLVCR1,
FLVCR1-DT, FLVCR2, FLYWCH2, FMC1, FMC1-LUC7L2, FMO5, FNBP4, FNDC10, FNDC3B, FO704657.1, FOXA3, FOXD3-AS1, FOXJ3, FOXL1, FOXN3-AS1, FOXP1, FRA10AC1, FRAS1, FRG1, FRG1-DT, FRG1BP, FRG1CP, FRG1HP, FRS3, FSD1,
FSTL3, FTO, FTSJ3, FXN, FXR2, FXYD5, FYTTD1, FZR1, G2E3, G3BP1, G3BP2, GAB2, GABARAPL1, GABPA, GABPB1, GAK, GAL3ST1, GALK2, GALNS, GALNT7-DT, GALT, GANC, GAPVD1, GARNL3, GATAD2B,
GATB, GATC, GBA1, GCA, GCC2, GCH1, GCNT3, GDPD5, GEMIN8, GFPT2, GGA3, GHET1, GIN1, GINM1, GIPC1, GIPR, GIRGL, GJB1, GLA, GLB1L, GLE1, GLI1, GLIPR1L2, GLIS2, GLMN,
GLUD1P2, GLYCTK, GMDS, GMEB1, GNAI2, GNAZ, GNB2, GNE, GNG4, GNL2, GNPDA2, GOLGA1, GOLGA2, GOLPH3L, GORAB, GORAB-AS1, GOT1-DT, GOT2, GPAM, GPANK1, GPBP1L1, GPCPD1, GPI, GPN3, GPR137,
GPR15LG, GPR176, GPR176-DT, GPR199P, GPR85, GPRC5C, GPRC5D-AS1, GPSM1, GPSM2, GRIP2, GRK6, GRPEL2, GRWD1, GSAP, GSS, GSTA4, GSTCD, GSTK1, GSTZ1, GTF2B, GTF2E1, GTF2H1, GTF2IP12, GTF3C1, GTF3C2,
GTF3C2-AS2, GTPBP3, GTPBP4, GUCD1, GUF1, GUK1, GUSBP11, GVQW3, GXYLT1, GYG1, H2AC12, H2AC14, H2AC25, H2AC6, H2BC12, H2BC15, H2BC4, H3-3B, H3C4, H3C9P, H4C3, H4C5, H6PD, HACE1, HACL2,
HAX1, HBS1L, HCG20, HCG25, HCN3, HDAC2, HDAC4, HDAC4-AS1, HDAC5, HDDC3, HDGFL2, HEATR1, HECTD1, HEIH, HELLS, HEMK1, HESX1, HEXA, HEXA-AS1, HEXD, HEXIM2, HEYL, HHATL-AS1, HHEX, HIGD2A,
HIKESHI, HINT1, HINT3, HIPK1, HIPK1-AS1, HIPK3, HLCS, HM13-IT1, HMBS, HMCN1, HMG20A, HMGB1, HMGB2, HMGB3P22, HMGCL, HMMR, HMOX2, HNF4A, HNF4A-AS1, HNF4G, HNRNPA3, HNRNPF, HNRNPH1, HNRNPH2, HNRNPH3,
HNRNPL, HNRNPM, HNRNPR, HNRNPU, HOMER1, HOTAIRM1, HPCA, HPS5, HRCT1, HRK, HS3ST3A1, HSCB, HSDL2, HSP90AA1, HSPA13, HSPA1A, HSPA1L, HSPA4, HSPA8, HSPA9, HSPBP1, HSPD1, HSPE1, HSPE1-MOB4, HSPG2,
HSPH1, HTD2, HTR3A, HYCC1, IARS1, IBA57, IBA57-DT, IBTK, ICAM1, ICE2, ID2, ID3, IDH1, IDH3G, IDI2-AS1, IDS, IER5, IFI16, IFIH1, IFITM1, IFRD2, IFT172, IFTAP, IGF2BP3, IGLV1-44,
IGLV1-51, IGLV4-60, IGLV5-48, IGLV9-49, IGLVV-58, IGSF9, IKBKB, IKBKG, IL10, IL12A-AS1, IL1R1, IL1RN, IL2RB, IL4I1, IMP4, INHA, INHBE, INIP, INKA2, INSIG2, INSM2, INSYN1, INTS1, INTS12, INTS14,
INTS4, IPO11, IPO13, IPO7, IQANK1, IQCB1, IQCK, IQCN, IQGAP2, IRAG1-AS1, IRAK4, IRF3, IRF9, IRGQ, ISG20L2, IST1, ITGA2B, ITGA3, ITGB1, ITGB5, ITSN1, JADE1, JAGN1, JAML, JMJD1C,
JMJD6, JOSD2, JPT1, JTB, JTB-DT, KANSL1, KANSL1-AS1, KANSL2, KAT2B, KAT6B, KATNA1, KATNBL1, KATNIP, KBTBD6, KBTBD6-DT, KBTBD7, KCND1, KCNH4, KCNK5, KCTD11, KCTD14, KCTD16, KDELR1, KDM1A, KDM3B
